Organism: Drosophila melanogaster
Source: FlyBase phenotype annotations (phenotypic class, or the anatomical structure affected)

Genes whose perturbation gives this phenotype (3):
- shn (schnurri): shn<k00401> PMID:12117808; shn<k04412> PMID:12117808; shn<1> PMID:12117808
- sog (short gastrulation): sog<supersog1.hs> PMID:12117808
- vvl (ventral veins lacking): vvl<GA3> PMID:12702660; vvl<H599> PMID:12702660

Phenotype: embryonic abdominal lateral sensory organ precursor cluster
Any embryonic lateral sensory organ precursor cluster (FBbt:00059197) that is part of some abdominal segment (FBbt:00000021).
Identifier: FBbt:00001204
Parent terms: is a embryonic lateral sensory organ precursor cluster; part of embryonic abdominal segment
